GO term: positive regulation of viral life cycle
Species: Macaca mulatta
Database: Gene Ontology annotations
Description: Any process that activates or increases the frequency, rate or extent of viral life cycle.
Identifier: GO:1903902
Synonyms: up regulation of viral life cycle; up-regulation of viral life cycle; upregulation of viral life cycle
Parent terms: is a positive regulation of viral process; is a regulation of viral life cycle
Regulates: positively regulates viral life cycle
Child terms with annotated genes: positive regulation of viral entry into host cell (5); positive regulation of intracellular transport of viral material (1); positive regulation of viral budding via host ESCRT complex (2)
Aspect: biological process
Evidence codes: IEA electronic annotation

Genes annotated directly: involved in, IEA (5):
KPNA2, TYRO3, AXL, CD209, CLEC4G

Further genes annotated to more specific terms (8):
- FMR1 (Fragile X messenger ribonucleoprotein 1)
- FURIN (furin, paired basic amino acid cleaving enzyme)
- P4HB (prolyl 4-hydroxylase subunit beta)
- SMPD1 (sphingomyelin phosphodiesterase 1)
- TMPRSS2 (transmembrane serine protease 2)
- TMPRSS4 (transmembrane serine protease 4)
- TSG101 (tumor susceptibility 101)
- VPS37B (VPS37B subunit of ESCRT-I)
